negative regulation of adenylate cyclase-activating G protein-coupled receptor signaling pathway
Candidozyma auris, Gene Ontology annotations

Any process that stops, prevents or reduces the frequency, rate or extent of an adenylate cyclase-activating G protein-coupled receptor signaling pathway.

Identifier: GO:0106072
Synonyms: negative regulation of adenylate cyclase-activating G-protein coupled receptor signaling pathway
Parent terms: is a negative regulation of G protein-coupled receptor signaling pathway; is a regulation of adenylate cyclase-activating G protein-coupled receptor signaling pathway
Regulates: negatively regulates adenylate cyclase-activating G protein-coupled receptor signaling pathway
Child terms with annotated genes: negative regulation of adenylate cyclase-activating glucose-activated G protein-coupled receptor signaling pathway (2)
Aspect: biological process
Evidence codes: IEA electronic annotation

Genes annotated directly (1):
- PDE1 (3',5'-cyclic-nucleotide phosphodiesterase PDE1): acts upstream of or within, IEA

Further genes annotated to more specific terms (1):
- B9J08_000729
